Chromatin Modifying Enzymes R-HSA-3247509
Homo sapiens, Enrichr library Reactome 2022

Set type: genes taking part in a curated pathway
Resource: https://reactome.org/download-data

Genes (238):
TAF10, SMARCA2, NFKB2, KDELR2, PAX3, KMT5C, SMARCE1, KDM4A, EZH2, PHF8, KAT7, NSD3, H3C13, PADI2, PRMT7, H2AC19, ASH2L, SAP30, TADA2A, ELP6, H4C15, PHF20, H2AC1, GPS2, KMT5A,
KDM3B, MSL1, DNMT3A, PRMT5, ACTL6B, KMT2A, H2AC11, SETD2, MBIP, H2BC1, MSL2, CHD4, SETD1A, KDM6A, KAT8, JADE1, KANSL1, H2BC26, TAF5L, WDR77, AEBP2, MEAF6, H2BC9, SUPT7L, TBL1X,
CLOCK, RCOR1, JADE3, BRD1, H2BC14, MTA1, H2BC13, JMJD6, BRPF3, RBBP4, HDAC8, MCRS1, PRMT6, DPEP3, PRDM9, BRMS1L, YEATS2, TRRAP, KDM1A, SMARCC1, H3C7, NFKB1, YEATS4, UTY, EP400,
NCOR2, NCOR1, KDM3A, HMG20B, KMT2E, SETDB2, JADE2, RBBP7, H2AC20, DPY30, CHD3, COPRS, KDM7A, KMT5B, H2BC18, MTA2, USP22, SUV39H2, ASH1L, CREBBP, H2AC6, ING4, PHF2, H2AC4, SAP18,
RUVBL2, KAT6A, SAP30L, ATF7IP, TADA2B, MORF4L1, RIOX2, NSD1, CDK4, H2AZ1, MSL3, H2BC4, TAF12, SUZ12, RUVBL1, SMYD2, ELP3, RBBP5, KDM4D, ING3, VPS72, OGT, PADI3, H2AJ, KDM4C,
H2AX, DMAP1, PADI1, H2AB1, SMARCD2, ARID5B, H2BC11, ELP2, PBRM1, ARID4B, H2AC25, KDM5C, EHMT2, H2BC21, PRMT1, PHF21A, ZZZ3, PRDM16, REST, H2BC17, GATAD2B, SMARCA4, HDAC10, KAT2A, ARID2,
ARID1A, RPS2, SMARCD1, EPC1, TAF6L, SUPT20H, SGF29, HDAC2, SUV39H1, SMARCC2, PADI4, ING5, H2AZ2, TADA3, SMARCD3, NCOA2, DR1, TAF9, CARM1, ATXN7, KDM2B, PRMT3, HDAC3, SMYD3, SUDS3,
H2BC15, NCOA1, HCFC1, MTA3, SETD6, HAT1, H2BC3, BRD8, SETD1B, BRWD1, TADA1, RELA, H2BC5, EED, SETD3, ACTL6A, H2AC14, KANSL2, SAP130, KAT2B, KDM5D, KANSL3, KAT6B, PADI6, H2AC7,
MORF4L2, SETDB1, GATAD2A, KAT14, H2BC12, SMARCB1, KDM6B, KAT5, MECOM, WDR5, KDM5B, KMT2B, KDM2A, MRGBP, H2AC12, HDAC1, EHMT1, SETD7, KMT2D, POTEF, ARID4A, CCND1, KDM1B, KDM5A, GDNF,
SUPT3H, KMT2C, DOT1L, H2AC21, ATXN7L3, ENY2, EP300, ELP5, ARID1B, KDM4B, JAK2, NSD2, TBL1XR1
